Organism: Homo sapiens
Source: Enrichr library Rummagene transcription factors
Set type: gene sets mined from supplementary tables of open-access papers
Resource: https://rummagene.com/

Genes (65):
GLUD2, MRPL1, CCDC47, SLC3A2, CYCS, CLU, PTRH1, MMGT1, ARG2, OSGEPL1, COQ7, GBA1, GRSF1, MIMS1, WARS2, MGME1, PYCR1, HSCB, NSUN4, MRPL55, MTRF1L, SAA4, YME1L1, NARS2, PLCD3,
MRPS31, PUM3, PGS1, PLD3, TIMM44, DDX28, ELOVL5, XPNPEP3, CRLS1, MTRF1, CCL20, OPA3, MRPL15, ALDH1B1, ZNF512, APOB, EPHA2, COX4I1, GLUD1, ETFDH, LMF2, JUN, SDR39U1, NAT10, MRPS30,
EMC8, VTN, METAP1D, SUPV3L1, MRPL4, LYRM1, ZBTB10, LRRC8A, MYADM, HINT2, OCIAD1, LAPTM4B, MRPS15, PTCD3, IBA57

Gene list: PMC9170756-mmc6.xlsx-P6-Table S3 The JUN-targeted Responders To FFA Treatments JUN
Study: PMC9170756
